# NR2F1 (nuclear receptor subfamily 2 group F member 1)

Organism: Homo sapiens
Source: ChEA3 tissue library, liver
Content: genes co-expressed with the factor in samples of this tissue

Co-expressed genes (300):
NRP1, MRGPRF, SSPN, MAMDC2, PCDHGC3, EMILIN1, TMEM26, ADAMTSL1, FGF7, TBX2, PRKG1, BDNF, LMOD1, ARHGEF25, PAMR1, CACNA1C, BDKRB1, ENG, NR2F2, TCEAL7, ZCCHC24, LDB2, GNB4, FOXF1, ADGRA2,
TSHZ3, ADAMTS5, TRIOBP, NFIX, ITPRIPL2, IRAG1, NTM, TRHDE, SSC5D, TIMP2, ANGPTL2, FHOD3, CNIH3, SLC8A1, PCDHGA1, ZEB1, SYNC, HOXB2, NES, NXPE3, TMEM35A, TUBA1A, RGMB, MYL9, HOXA4,
HOXB5, PLAC9, FOXD1, BDKRB2, GLI2, SOCS5, ANO4, SMAD3, FOXL1, NALF1, DZIP1, HIC1, NALCN, ARMCX4, SH3BP5, BEND3P2, HOXB3, CHN1, CORO2B, ACTA2, THSD1, RAET1G, TAGLN, LAMA2, RP11-266K4.1,
TPM2, PHLDB1, PIANP, GLT8D2, RASGRF2, ZNF512, MYLK, OR5AK3P, REP15, NTF3, ZFTA, SGCD, TBX5, LINC03124, EDIL3, GALNT16, PARVA, LRRC17, KIAA1614, CAMK1G, LTBP2, CHRM2, STARD13, EPB41L2, DDR2,
HOXA7, PCDH18, SYT11, MRAS, CTHRC1, FAM86HP, SVIL, UCHL1, RAB28P5, EYA4, TWIST2, CTTNBP2NL, PCOLCE, MOSMO, LZTS1, LPAR1, AC093724.2, ACTG2, BCRP1, C14orf132, LRRN4CL, KIRREL3, C1QTNF9B, CSDC2, VASN,
BRD3OS, PPM1AP1, SHC3, FRMD6, GAL3ST4, DKK3, ZFP90, VASH1, ERLEC1P1, PCDHGA12, PCDHGB7, HOXA2, KIAA1755, PPIEL, LMO7, LRIG1, L3HYPDH, MAPK8IP1, GPR176, PRICKLE1, SELENON, PODN, ADAM19, OR7E47P, SYDE1,
ABC14-864958H18.2, DRAM1, FJX1, HSPB6, DLGAP4, CIBAR1, LOXL1, SCN2A, SVIL2P, SVEP1, CPT1C, TBC1D2B, FRMD4A, PTPRQ, ADAMTSL2, RP11-248C1.3, SH3PXD2A, CTD-2574D22.6, EPHB2, FHOD1, OR5B2, EHBP1, CSPG4, F2R, RAB40AL,
VEGFC, LINC02881, CBR3, MYLK4, HOXB4, SNTG2, RP11-848G14.2, SPDYE18, OR7E12P, RP11-467J12.4, IGFBP7, GAS6, BLID, ATP6AP1L, SMURF2, ZCCHC18, SMIM43, DEFB109D, ZFP92, DISC1, RP11-274B21.12, MDGA1, PYY2, PKD2, GDF5,
EXOC3L2, RP11-307N16.6, HSD3BP5, COL1A1, TCF21, CTC-490E21.12, PCBP3, TMEM200C, MED28P7, PRICKLE2, MAP1A, FZD6, SCARA3, LARP6, HAPSTR1, TWSG1, PDPK2P, RP11-104G3.2, FAM184B, CCDC146, RPL23AP81, CCM2L, AC009120.3, C11orf96, DPY19L4,
REM1, TGFBR2, SEC22B, RP5-1173I20.1, MAGI2, SKI, LAMTOR5P1, ZNF705A, WWTR1, EEF1DP2, OR2C3, WASHC2FP, LTBP4, POM121L9P, GHRL, RP11-301M17.1, STX6, SASH1, RNF175, ADGRF5, CLIP3, IGFBP4, ALDH1L2, CHL1, C11orf87,
BAALC, KLF17P2, GALNT5, RP11-741G21.1, COL16A1, PCDHGA11, RP11-697N18.3, FADS2B, SYNPO2, RPSAP41, LOXL2, ATP6V1G2, ATP6V0CP3, FAP, CACNA2D1, NUDT3, IL34, TRIM44, RP11-322E11.6, HOXA5, OR5BT1P, LTBP1, AC243587.1, HMGN2P5, PALLD,
RP4-614O4.11, WLS, EFEMP2, TMEM231, RPS10P2, NRP2, RP11-1305N21.3, AC023908.1, GLUD1P2, HOXA3, RP11-551L14.8, R3HDM2, SPTLC1P1, RP11-697E2.9, AC000095.12, VIM, FXYD6, AKT3, KANK2, H3-7, RP11-69H7.2, AC092835.2, C14orf180, MRPS31P4, ITGAD
